# PD182902

Organism: Homo sapiens
Source: Probes & Drugs

Targets (16):
- GABRQ (gamma-aminobutyric acid type A receptor subunit theta): biochemical pActivity 7.55
- GABRD (gamma-aminobutyric acid type A receptor subunit delta): biochemical pActivity 7.55
- GABRG2 (gamma-aminobutyric acid type A receptor subunit gamma2): biochemical pActivity 7.55
- GABRP (gamma-aminobutyric acid type A receptor subunit pi): biochemical pActivity 7.55
- GABRG1 (gamma-aminobutyric acid type A receptor subunit gamma1): biochemical pActivity 7.55
- GABRB2 (gamma-aminobutyric acid type A receptor subunit beta2): biochemical pActivity 7.55
- GABRA4 (gamma-aminobutyric acid type A receptor subunit alpha4): biochemical pActivity 7.55
- GABRA3 (gamma-aminobutyric acid type A receptor subunit alpha3): biochemical pActivity 7.55
- GABRA5 (gamma-aminobutyric acid type A receptor subunit alpha5): biochemical pActivity 7.55
- GABRE (gamma-aminobutyric acid type A receptor subunit epsilon): biochemical pActivity 7.55
- GABRA1 (gamma-aminobutyric acid type A receptor subunit alpha1): biochemical pActivity 7.55
- GABRA2 (gamma-aminobutyric acid type A receptor subunit alpha2): biochemical pActivity 7.55
- GABRA6 (gamma-aminobutyric acid type A receptor subunit alpha6): biochemical pActivity 7.55
- GABRB3 (gamma-aminobutyric acid type A receptor subunit beta3): biochemical pActivity 7.55
- GABRG3 (gamma-aminobutyric acid type A receptor subunit gamma3): biochemical pActivity 7.55
- GABRB1 (gamma-aminobutyric acid type A receptor subunit beta1): biochemical pActivity 7.55
